Organism: Homo sapiens
Source: miEAA, NPInter mature

microRNAs (18):
- hsa-miR-1269a
- hsa-miR-18a-3p
- hsa-miR-2278
- hsa-miR-30a-3p
- hsa-miR-30b-3p
- hsa-miR-30c-1-3p
- hsa-miR-30d-3p
- hsa-miR-30e-3p
- hsa-miR-3120-3p
- hsa-miR-3194-5p
- hsa-miR-3197
- hsa-miR-339-3p
- hsa-miR-34a-3p
- hsa-miR-3909
- hsa-miR-4280
- hsa-miR-452-3p
- hsa-miR-627-5p
- hsa-miR-936

microRNA set: DLGAP4
